GO term: regulation of endocytosis
Species: Nakaseomyces glabratus CBS 138
Database: Gene Ontology annotations
Description: Any process that modulates the frequency, rate or extent of endocytosis.
Identifier: GO:0030100
Parent terms: is a regulation of transport; is a regulation of cellular component organization
Regulates: regulates endocytosis
Aspect: biological process
Evidence codes: IEA electronic annotation

Genes annotated directly (1):
- CAGL0M11968g: acts upstream of or within, IEA
